Organism: Homo sapiens
Source: Human Protein Atlas

Genes (31):
- CCDC39 (coiled-coil domain 39 molecular ruler complex subunit)
- CCDC40 (coiled-coil domain 40 molecular ruler complex subunit)
- CFAP298 (cilia and flagella associated protein 298)
- CFAP300 (cilia and flagella associated protein 300)
- CLXN (calaxin)
- DNAAF1 (dynein axonemal assembly factor 1)
- DNAAF11 (dynein axonemal assembly factor 11)
- DNAAF19 (dynein axonemal assembly factor 19)
- DNAAF2 (dynein axonemal assembly factor 2)
- DNAAF3 (dynein axonemal assembly factor 3)
- DNAAF4 (dynein axonemal assembly factor 4)
- DNAAF5 (dynein axonemal assembly factor 5)
- DNAAF6 (dynein axonemal assembly factor 6)
- DNAH1 (dynein axonemal heavy chain 1)
- DNAH11 (dynein axonemal heavy chain 11)
- DNAH5 (dynein axonemal heavy chain 5)
- DNAH9 (dynein axonemal heavy chain 9)
- DNAI1 (dynein axonemal intermediate chain 1)
- DNAI2 (dynein axonemal intermediate chain 2)
- DNAL1 (dynein axonemal light chain 1)
- DRC2 (dynein regulatory complex subunit 2)
- HYDIN (HYDIN axonemal central pair apparatus protein)
- LRRC56 (leucine rich repeat containing 56)
- ODAD1 (outer dynein arm docking complex subunit 1)
- ODAD2 (outer dynein arm docking complex subunit 2)
- ODAD3 (outer dynein arm docking complex subunit 3)
- ODAD4 (outer dynein arm docking complex subunit 4)
- RSPH4A (radial spoke head component 4A)
- RSPH9 (radial spoke head component 9)
- SPAG1 (sperm associated antigen 1)
- ZMYND10 (zinc finger MYND-type containing 10)

Gene class: Kartagener syndrome
